Gene list: MIF
Species: Homo sapiens
Database: Harmonizome dataset Pathway Commons Protein-Protein Interactions
Description: macrophage migration inhibitory factor (glycosylation-inhibiting factor). This gene encodes a lymphokine involved in cell-mediated immunity, immunoregulation, and inflammation. It plays a role in the regulation of macrophage function in host defense through the suppression of anti-inflammatory effects of glucocorticoids. This lymphokine and the JAB1 protein form a complex in the cytosol near the peripheral plasma membrane, which may indicate an additional role in integrin signaling pathways. [provided by RefSeq, Jul 2008] (NCBI Entrez Gene Database, 4282)
Link: http://www.ncbi.nlm.nih.gov/gene/4282
Set type: interacting protein
Association: protein-protein associations from low-throughput or high-throughput protein-protein interaction data
Measurement: association by data aggregation

Genes (1247):
KRT8, H2BC13, EMD, SSB, ZC3H4, CBL, CCT3, DARS1, TFRC, ANP32B, ZNF326, UBC, MAT2A, EXOSC2, KRT5, RPA1, DDX27, KRT18, NXF1, KBTBD6, SAFB, SNX3, RBBP4, ALB, DDX42,
FNIP1, FYCO1, MUC13, CCT7, SRSF7, SUMO2, TRIM45, PSMD12, PRPH, RPL38, NDUFA2, RAB33B, SRPX, NIF3L1, YWHAG, PUF60, AAK1, YLPM1, SCRIB, CDK4, SMARCC1, BUB3, ITGA4, COASY, NME2P1,
RTRAF, PCBP2, ALDOA, ETF1, CSTB, TUBA3C, ILK, IGHG1, ILF3, MARS1, RPL14, PDCD6IP, DSP, GABARAPL2, TSR2, RPL30, NAT10, DGAT2L7P, MCM6, SDHB, SERPINB3, PSMB1, ATP1A2, KRT35, FASN,
SSR4, IGBP1, SCAP, SPTAN1, RPS6, OAT, FAM110B, GABARAP, TENM3, SMC1A, AP2B1, PCNA, PARP1, RPS2, AKR7A2, PSMB2, RANBP2, DDX21, SMARCA4, DNM2, HNRNPD, TUBB1, CST4, EPS15L1, GTF3C3,
ALDH9A1, LTV1, YES1, PRPF38B, TMED10, AGL, ALDH3A2, PMVK, SMYD3, SLK, S100A7, IWS1, DDB1, DLST, TOP2A, DNMT1, SERPINB13, XRN2, NOP56, RRP1, UBA5, CCT6A, DENND3, HSPA5, SRSF6,
PSMD11, RRAS, SEPTIN7, HSDL2, MYO1B, SF3B3, HBA2, IKBKE, STMN1, ATP1B3, RAC1, ACSM3, CD44, RPS14, ITGA6, YWHAE, RASSF1, CALM1, DSG1, KRT9, NFKB1, UPF2, KCNH2, BAG4, ARL2,
HPRT1, NUDT16L1, NOC3L, U2AF2, DRG1, AP2M1, PPID, AIFM1, GPA33, BYSL, KRT16, EXOSC4, CIRBP, DDX20, HNRNPUL1, PRMT5, MBNL1, HNRNPH3, MYL6B, ENO2, RPS3A, NAP1L1, RPL11, RPS17, DHX15,
PDXK, BOLA2, BCL2L11, HSPA6, FERMT3, SNRPA1, DOK7, HSD17B10, IPO7, NKRF, GRWD1, RAC2, GRSF1, KRT71, TBC1D15, GAPDH, CAT, EXOSC3, QPCT, RAB11FIP5, TLN1, FN1, VCP, PTBP1, RAB3GAP2,
LSM2, RPL34, GSTP1, PSMB5, RANBP1, PFN1, RPL37A, MCM5, RPL27A, HSD17B4, RAB6A, PRPF19, C1QBP, NDUFS1, HSP90AA1, AGO3, MAP1LC3B, LRRC59, SNRPA, PTGES2, HNRNPK, SNU13, POFUT2, EEF1E1, HADHA,
PFN2, PTGES3, PSMD9, RPL7L1, MTPN, ACTA2, TUBB2A, STK3, SFPQ, NAA38, SSBP1, COPS6, FUBP3, RPL26, DUT, AHNAK, MTHFD1L, ANKHD1, TKT, DDX18, ESYT1, GPC4, PYGL, NUCLEOLIN, RPL7,
CLIC1, ADAMTSL4, PSMA4, SRSF9, KRT6B, MOB1A, RBM34, HSP90AA2P, DHX30, LPCAT2, CACYBP, UBE2L3, RPL22, VIM, SNRPD2, MSH6, ALDH1B1, ANXA2, ALDH2, CD9, PSMA5, RNMT, RBM15, NIP7, RPL10,
IRGQ, EHD1, KRT76, YWHAZ, EIF5A, KRT3, PRPF6, BPNT1, MRTO4, PRH2, HBE1, ZNF408, PNP, VTA1, CRY1, ZC3HAV1L, AAMP, H2AC4, SEC23A, SNRPE, RPS16, YARS1, CLINT1, RPS19, PRPF3,
HAT1, HNRNPA1, ESD, EIF4E, SLC25A5, SUPT16H, HIP1, HK2, STON2, PSMB6, NEK1, NUDT21, FAU, PHF5A, RPL23A, PHB2, YTHDF2, EIF5AL1, SLC2A1, SRRT, LETM2, RPL26L1, PRKCI, CNOT1, DAP3,
TIAL1, DDX39B, ATP5F1C, ARF1, PACS1, POLR1A, RPL24, MEMO1, RBM28, H1-10, DIMT1, RCC2, PLP2, PFKL, DNAJA2, CDC5L, WDR11, H1-0, LMNB1, RPS9, GFAP, HNRNPC, PCBD1, EEF1A1, PI4KA,
WDR45B, ATP1A1, CCT8, HNRNPA0, LRRC15, SNRPC, RPF2, LYPLA2, CKAP4, FTO, CTSA, ZYX, MACROH2A1, PPP1CB, DNAJB1, TSLIG3A, FIBP, GLA, SEC61A1, HSPA7, STBD1, EIF6, LDHB, EEF1G, UBL5,
AGO1, RAP1B, GPC6, LRPPRC, RBM22, PGK1, SRSF11, AK2, LMNA, TOP1, DIAPH1, GP1BB, EEF1A1P5, AMPD1, RAB39A, PLEC, CTPS1, NPM1, GARS1, PIN1, MYL4, NME1, ANK2, FTSJ1, UPF1,
FAM91A1, DDX1, RPS24, MTAP, DLAT, KHDRBS1, CDSN, NBR1, NUP214, ECH1, RACK1, DAZAP1, AP2A1, DOK1, RPL7A, STRAP, DHX36, H2AZ2, EIF4G2, SERPINB4, ATP5F1A, GNB4, CORO1C, MDM2, MCM2,
MOB1B, SLC16A1, U2AF1, TAF1, TARS1, EIF5A2, HACD3, ITGB4, AHCY, RPN1, BCL2L2-PABPN1, HNRNPH1, EZR, C18orf32, HSP90AB2P, RCN2, EPRS1, RAB10, TCERG1, HP1BP3, LARS1, MRPS22, SNRPF, RPS11, KRT4,
SNRNP70, GNB1, CRKL, KRT27, AGFG1, TIA1, H1-4, HSP90AB1, MYO1A, MCM4, SDHA, RRS1, PAICS, SRSF1, MCM3, PFKP, FLNB, NTPCR, IQCB1, STRBP, FUS, CD63, SYK, IPO5, KYAT3,
IRS4, NDUFS3, HSP90B1, RAB14, NQO1, VPS13B, ERLIN1, RAB12, EIF4G1, RDX, UTP18, S100A16, PDIA3, EPPK1, HSPA8, SEC24B, ATG7, PTTG1IP, PTPN23, CSE1L, DDX17, LARP1, RBMXL2, DYNC1LI1, MTREX,
LANCL1, ACACA, PTPN11, PPA1, PGAM5, SF3B1, DSTYK, FUBP1, PRRC2C, H1-1, CBS, GTPBP4, GLO1, SND1, CD74, LRRC47, RNPS1, UCK2, SSRP1, RHOB, PFDN2, WDR62, MRPL19, PHB1, CNN3,
CPSF7, GORASP2, G3BP2, PINX1, IGF2R, CTSH, PSPC1, RPL35A, NEK9, STAT5B, ATP5MG, PPP3CB, RCBTB1, FLNC, RPS20, BASP1, RALY, RAB5C, APOBEC3B, CYP4Z2P, GRB2, RRP12, RPS23, XRCC6, HNRNPU,
NCBP1, HNRNPH2, RBM4, GYS1, XPNPEP3, PITPNB, IGF2BP2, VAPB, ANAPC1, WDFY3, SLC2A14, NAA15, ACADM, VDAC1, CAPNS1, MAP1LC3A, SMARCB1, MAPRE1, EPCAM, PURA, APOE, MACROD1, CAPZA1, KLHL12, CLNS1A,
RPS8, MYBBP1A, PSMC3, EIF4A3, QKI, NUP210, RASSF5, KRT17, HSPA1B, COXFA4, PRDX1, RANBP6, IQGAP2, GPI, TXN, RFC1, IMPDH2, DHX16, PHACTR4, CHCHD3, MCAM, CAPRIN1, AHSA1, PER1, SF3B4,
GOLGA7, POLR2E, TEFM, SDCBP, LIN7A, THOC6, SMARCC2, SEC24A, NCOA5, HIP1R, FKBP8, WDR6, G3BP1, DOCK7, STIP1, COPA, AP2S1, POF1B, VASP, CSNK1A1, ASB15, TTLL12, CPSF6, RPL23, HNRNPL,
PSMA7, PLOD3, GMPS, QARS, FBL, MDH2, EIF4A1, PTMA, MYH10, PEF1, PCBP3, ENO1, DDX5, ALYREF, FTSJ3, CIZ1, EDC4, NOP2, FCHO2, RPL18, TOMM70, PIK3CB, PKP1, PPIL1, SLC7A1,
PDHA1, RPS15A, SNX24, AGR2, PDCD10, MAP1A, SERBP1, ALDH18A1, MDN1, BNIPL, H1-2, CD2AP, HMGB2, MPG, CCT5, RPS13, HUWE1, UBQLN2, SRI, MCC, RPS5, PRDX4, PRKAG1, PDCD6, INPPL1,
SNRPD3, RFC4, UBA52, RAB1A, TUFM, ATXN2L, TTC9C, EWSR1, NIPSNAP2, RSL1D1, TGM3, GTF2I, RFC5, TRAP1, HNRNPA3, MCCC2, PLS3, CDK2, PPP2R1A, COPS5, GTF2B, KIDINS220, RAB15, RAE1, MAP1B,
SHMT1, DECR1, STOM, PAFAH1B3, U2SURP, RSU1, EEF1B2, S100A9, SACK1H, SLC25A11, DDX24, MACF1, SF1, EIF1B, SRSF10, SERPINB2, SYNGR2, CFLAR, C8orf33, PRKAA1, GNB2, FOXK1, PPP1CA, PLCB3, RPL8,
GMPPA, KRT1, MRPS11, CCAR1, RPLP0, PRMT1, TRIM41, KPNB1, HSPH1, PPP1CC, RBM15B, RPL6, EEF1D, MPP2, PRDX6, SNRNP27, WDR5, ATP6V1G2, SAR1B, FOXK2, RPS21, MAPK1, CANX, PRKAB1, NAPA,
HSPA1L, LSM3, RPLP1, TRIM21, MYH14, PRPF8, HSPB1, RAB35, EIF3A, RARS1, RPS3, RPLP2, VAPA, PIK3R3, RPS7, ARPC4, WDR36, MYO18A, EIF4H, COPB1, DTYMK, DSG4, KRT6A, CSTA, ATG5,
AP1B1, GABARAPL1, SRSF3, VSIG8, PRPF39, PYCR1, ITGA3, ACTR2, FLNA, PPIA, TTN, CPSF1, EFTUD2, ACAT1, EXOSC9, PGAM1, RBM4B, PSMD2, KRT31, RPS27, TMEM160, KIF2C, KEAP1, YAE1, KRT24,
COA6, AZGP1, BIN1, APRT, SPTBN1, EXOSC1, EEF1A2, PPIH, CALR, CCT4, RPL31, CALML5, CUL9, DNAJC7, NACA4P, RPL3, ATG16L1, RPL13, HNRNPA2B1, CBX3, KRT2, ZNF638, BCAS2, ADAR, CDCP1,
TP53, RPL21, NUDT1, RPS4X, LYPLA1, CAMK2G, PABPN1, ARF5, PSMA6, VPS35, BEND5, IST1, ITGA2, MAP7D1, GCN1, SLC25A6, GM2A, ACOX1, KRT14, KRT6C, HBZ, PHGDH, NEDD4, NUP155, TNFRSF14,
CLTA, SRSF4, HSPA9, IGHM, TOMM34, ZNF510, RPLP0P6, HLA-A, DHX57, RPL17, MARCKS, GNB1L, NIPSNAP1, KRT13, RPTN, CAD, RPL15, CSNK2A1, RPL12, SERPINH1, AGO2, GYG1, TRAF6, ALDOC, HSPD1,
F8, ARCN1, SLC25A13, FBXO11, VARS1, FLCN, DDX41, ACTR3, ATAD3A, SRSF5, YWHAB, EIF3L, STUB1, CYP2C8, PEBP1, H3-4, CFL1, JUP, ATG3, TECR, ARG1, WDR48, LGALS3BP, PRKCZ, ACTN4,
SMARCA5, STRN4, AKT1, PPP2R2B, XPO5, UBAP2L, NISCH, DLD, PLRG1, KARS1, ZNF207, KRT78, GET3, RPSA, DCD, TNFRSF10D, MOV10, POLR2A, ACO2, CLTCL1, SRP9, CHMP4B, TEX10, IGKV1-5, MTHFD1,
EIF2AK2, PUM1, HSPA4L, HNRNPF, GNL3, KRT82, PIK3CA, BCKDHA, FSCN1, TF, ACTBL2, SRSF2, GAR1, CDC42, SNRPD1, PAIP2, CSNK2B, LAMP1, DDOST, HNRNPCL1, ITSN2, NUP205, EEF2, FARSB, SEC23B,
GUCY2F, CNBP, TUBB4B, TARDBP, PABPC4, FAM110A, DNAJA1, IMMT, PRKAR2A, P4HB, HNRNPR, TIMM50, PRDX3, MRPL43, IGHG2, ELAVL1, PRDX2, CARM1, TFG, S100A8, HNRNPDL, ATP5ME, BRIX1, RPL19, WASHC4,
ABCE1, TNPO1, AIMP2, GNB3, NUDC, RBM39, EIF3D, RPL10A, ITGB5, HMGA1, RPL28, H4C6, TMPO, ARHGEF10L, TMC1, PKM, YTHDC2, GLRX3, TBC1D2B, PCBP1, UNC80, JUND, F7, CPAP, SNRPB,
RBM12B, RUVBL2, PSMA3, CSNK2A2, SNRPG, PSMD13, GAPVD1, RPS25, HMGB1, TGM1, SLC2A3, ITGA5, VAMP8, PER2, IGF2BP1, ATP5PO, TAF15, SEC24C, H2BC21, DHX9, FKBP4, RPL32, XRCC5, COBLL1, TUBB,
HLA-B, CLTC, RAVER1, ZCCHC8, TUBA1C, RPL4, DDX3X, KRT85, PSMA1, ANKFY1, SRM, ANXA7, RPL35, MAP1S, PGAM4, DSTN, SLC25A3, PSMC4, SRRM2, S100A11, PSME3, LGALS7B, RBMX, SART3, RPS18,
ACTB, NSMAF, PCMT1, LLGL1, EPDR1, UBE2M, CUL3, RAN, TUBA4A, PES1, VHL, NONO, SQSTM1, ASNS, EPB41, HEATR1, PSMC5, CAPZB, FLG, DKC1, ATG4B, ANKRD17, TSR1, VDAC2, CHTOP,
ATP5F1B, NSUN2, TRA2A, KRAS, PCM1, CHMP2A, SLIRP, TNRC6B, VCAM1, TTBK2, NOM1, EXOSC10, PPP2CA, PABPC1, IGF2BP3, TUBB6, KRT19, SAMHD1, MYL6, RPL36, MAP4, GMDS, RO60, TCP1, SRP14,
CRY2, RPS28, MYL12A, RPL27, SYNCRIP, GNAI3, ACTC1, IARS1, MYH9, HNRNPUL2, BEX3, HNRNPM, GANAB, HNRNPAB, RBBP6, DNAJC10, EIF3E, CPS1, RPS26, RPL18A, MCM7, SF3A1, PRKDC, HADHB, IQSEC1,
KHSRP, WDR77, PGAM2, SLC1A5, SNRNP200, FLG2, H1-6, RPL10L, KRT75, CTNNA1, MATR3, ITGB1, RBM14, PSMC6, DBN1, EBNA1BP2, PLOD1, PPT1, GGH, BLVRB, EIF3I, TPR, CHD4, CAND1, TUT4,
ANXA4, MRPS23, WBP2, SEC61B, RFC2, YBX1, GSN, GART, CCT2, VCL, ACP1, TPI1, RPL13A, EIF3C, EIF3M, ERH, RTCB, KRT33B, PDIA6, RUVBL1, NAP1L4, LDHA, CAPN1, DYNC1H1, RPS10,
DSC2, PIK3R2, HYOU1, RPL5, SAFB2, HERC2, HSPE1, KPNA2, EPB41L1, MOGS, RAB7A, ADD1, MYO1C, TAGLN2, CTSD, MYCBP2, VTN, MMP2, YBX3, NACA, LGMN, TYMS, MSN, RBM3, AP2A2,
ATG4A, PIK3R1, UCHL1, ILF2, LGALS1, LYAR, H1-5, CKB, ANXA1, KRT10, NCOA7, LUC7L2, ITGAV, EIF3K, USP19, EIF3B, SET, LONP1, HBG1, TFAM, PIP, CBR3, ACTN1, YWHAQ, PWP1,
GSTK1, NUP88, EIF2S1, STOX2, NUP93, SEC31A, HBG2, MRPS14, STK4, TRIM28, DPF2, PDHB, DHX8, IQGAP1, GALK1, PICALM, KRT77, HSPA4, SFN, CDK1, KRT80, DNAAF4
